# metanephros (part 13 of 13)

Organism: Mus musculus
Source: Alliance of Genome Resources curated wild-type expression
Aspect: anatomical structure
Further genes annotated only to more specific terms: 915

Genes expressed here, continued:
- Tnfrsf18: (TS28, knock-in reporter) PMID:24194600
- Tnfrsf19: (TS28, northern) PMID:10764796
- Tnfrsf1a: (TS22, RT-PCR) PMID:10077625; (TS28, knock-in reporter) PMID:24194600
- Tnfrsf1b: (TS22, RT-PCR) PMID:10077625
- Tnfrsf22: (TS28, RT-PCR) PMID:12102730
- Tnfrsf23: (TS28, northern) PMID:12102730; (TS28, RT-PCR) PMID:12102730
- Tnfsf10: (TS28, knock-in reporter) PMID:24194600
- Tnfsf13b: (TS28, RT-PCR) PMID:16565260
- Tnfsf9: (TS28, RT-PCR) PMID:31202927
- Tnip1 (TNFAIP3 interacting protein 1): (TS28, knock-in reporter) PMID:24194600
- Tnk1: (TS28, knock-in reporter) PMID:24194600
- Tnk2 (tyrosine kinase, non-receptor, 2): (TS28, northern) PMID:16052498; (TS28, western) PMID:16052498
- Tnks2: (TS28, knock-in reporter) PMID:24194600
- Tnmd: (TS27, northern) PMID:11357195
- Tnn: (TS28, northern) PMID:17395156
- Tnnc1: (TS28, RNA in situ); (TS26, RNA in situ)
- Tnpo2: (TS28, knock-in reporter) PMID:24194600
- Tnrc6a: (TS22, RNA in situ) PMID:14681479
- Tns1: (TS28, northern) PMID:9087448; (TS28, western) PMID:9087448
- Tnxb: (TS28, knock-in reporter) PMID:24194600
- Tob2: (TS28, northern) PMID:10940559
- Toe1: (TS28, knock-in reporter) PMID:24194600
- Tomm6 (translocase of outer mitochondrial membrane 6): (TS28, knock-in reporter) PMID:24194600
- Tomm70a: (TS22, RNA in situ) PMID:14681479
- Top2a: (TS22, RNA in situ) PMID:14681479
- Top2b: (TS21, RNA in situ)
- Top3a: (TS28, knock-in reporter) PMID:24194600
- Topbp1: (TS26, RT-PCR) PMID:20843830
- Tor1a: (TS26, western) PMID:20015956; (TS27, western) PMID:16364897; 2 more
- Tor1aip1: (TS28, knock-in reporter) PMID:24194600
- Tor1b: (TS26, western) PMID:20015956; (TS25, western) PMID:20015956; 1 more
- Tor2a: (TS28, western) PMID:20015956
- Tox: (TS28, knock-in reporter) PMID:24194600; (TS23, RNA in situ) PMID:21267068
- Tox2: (TS28, RT-PCR) PMID:15496829
- Tox4: (TS28, knock-in reporter) PMID:24194600
- Tpbg: (TS23, RNA in situ) PMID:21267068; (TS20, immunohistochemistry) PMID:15977177
- Tpcn1: (TS28, northern) PMID:19557428; (TS28, knock-in reporter) PMID:24194600; 1 more
- Tpcn2: (TS28, RT-PCR) PMID:19557428; (TS28, northern) PMID:19557428; 1 more
- Tpgs2: (TS28, knock-in reporter) PMID:24194600
- Tpi1 (triosephosphate isomerase 1): (TS28, northern) PMID:2891503; (TS28, RNA in situ); 3 more
- Tpk1: (TS28, northern) PMID:10567383
- Tpm1: (TS23, RNA in situ) PMID:21267068
- Tpm2: (TS28, RNA in situ); (TS23, RNA in situ)
- Tpmt: (TS23, RNA in situ) PMID:21267068
- Tpp1: (TS28, RT-PCR)
- Tppp: (TS28, knock-in reporter) PMID:24194600
- Tppp3: (TS28, RT-PCR) PMID:15537664
- Tpr: (TS28, knock-in reporter) PMID:24194600
- Tprg1: (TS28, RT-PCR) PMID:18256694
- Tprg1l: (TS28, RT-PCR) PMID:18256694
- Tprn (taperin): (TS28, knock-in reporter) PMID:24194600
- Tpsab1: (TS28, RT-PCR) PMID:14583634; (TS28, RT-PCR)
- Tpsb2 (tryptase beta 2): (TS28, RT-PCR) PMID:14583634
- Tra2a: (TS28, knock-in reporter) PMID:24194600
- Trabd2b: (TS28, northern) PMID:25354456
- Trac: (TS28, RT-PCR)
- Tradd: (TS28, RT-PCR) PMID:15537664
- Traf1: (TS27, RNA in situ)
- Traf3: (TS28, northern) PMID:8660894
- Traf4: (TS22, RNA in situ) PMID:14681479
- Trak2: (TS28, western) PMID:23395375
- Trappc10: (TS22, RNA in situ) PMID:14681479; (TS28, RT-PCR) PMID:12466854
- Trappc2: (TS28, knock-in reporter) PMID:24194600
- Trappc2b: (TS28, knock-in reporter) PMID:24194600
- Trarg1: (TS28, RT-PCR) PMID:17689857
- Trbv14: (TS28, RT-PCR)
- Trdmt1: (TS28, RNase protection) PMID:9425235
- Trerf1: (TS28, northern) PMID:12556907; (TS23, RNA in situ) PMID:12556907
- Trib1: (TS28, knock-in reporter) PMID:24194600; (TS28, RT-PCR) PMID:18593568; 2 more
- Trib2: (TS21, RT-PCR) PMID:18593568; (TS28, RT-PCR) PMID:18593568; 6 more
- Trim11: (TS28, northern) PMID:18275850
- Trim2: (TS23, RNA in situ) PMID:21267068
- Trim25: (TS22, RNA in situ) PMID:14681479
- Trim27 (tripartite motif-containing 27): (TS28, RT-PCR) PMID:22556269
- Trim28: (TS28, northern) PMID:8986806
- Trim3: (TS28, knock-in reporter) PMID:24194600
- Trim35: (TS21, RNA in situ)
- Trim39: (TS28, knock-in reporter) PMID:24194600
- Trim59: (TS28, knock-in reporter) PMID:24194600
- Trip13 (thyroid hormone receptor interactor 13): (TS22, RNA in situ) PMID:14681479; (TS28, RT-PCR) PMID:17696610; 2 more
- Trip6: (TS28, northern) PMID:10826496
- Triqk: (TS28, RT-PCR) PMID:18828657
- Trit1: (TS22, RNA in situ) PMID:14681479
- Trmt10c: (TS26, RNA in situ); (TS28, RNA in situ)
- Trmt112 (tRNA methyltransferase 11-2): (TS23, RT-PCR) PMID:22685353; (TS24, RNA in situ) PMID:22685353; 2 more
- Trmt1l: (TS28, northern) PMID:17198746; (TS28, RT-PCR) PMID:17198746
- Trmt2a: (TS28, RT-PCR) PMID:14614146
- Trp53: (TS21, RT-PCR) PMID:21420949; (TS21, immunohistochemistry) PMID:24440154; 8 more
- Trp53bp1: (TS23, RNA in situ) PMID:21267068; (TS28, immunohistochemistry) PMID:26303202
- Trp53bp2: (TS28, knock-in reporter) PMID:24194600; (TS28, RNA in situ); 2 more
- Trp53inp1 (transformation related protein 53 inducible nuclear protein 1): (TS22, RNA in situ) PMID:14681479
- Trp63: (TS28, RT-PCR) PMID:9774969; (TS28, RT-PCR) PMID:18256694
- Trpc2: (TS20, RNA in situ)
- Trpc4: (TS28, western) PMID:17345099
- Trpc5: (TS28, knock-in reporter) PMID:24194600
- Trpc6: (TS28, knock-in reporter) PMID:24194600
- Trpm2: (TS22, RNA in situ) PMID:12466854; (TS28, RT-PCR) PMID:12466854
- Trpm5 (transient receptor potential cation channel, subfamily M, member 5): (TS27, RT-PCR) PMID:10915772
- Trpm6: (TS26, RT-PCR) PMID:19692351; (TS25, RT-PCR) PMID:25692682; 3 more
- Trpm7: (TS28, knock-in reporter) PMID:24194600; (TS28, RT-PCR) PMID:25692682; 4 more
- Trps1: (TS23, RNA in situ) PMID:21267068
- Trpt1: (TS28, northern) PMID:12051830
- Trpv1: (TS28, immunohistochemistry) PMID:16142452; (TS27, immunohistochemistry) PMID:16142452
- Trpv5: (TS28, RT-PCR) PMID:22266179; (TS28, RT-PCR) PMID:33859252
- Trpv6 (transient receptor potential cation channel, subfamily V, member 6): (TS28, RT-PCR) PMID:22266179; (TS21, RNA in situ) PMID:22266179
- Try4: (TS28, knock-in reporter) PMID:24194600
- Tsc1: (TS21, northern) PMID:11438694; (TS25, RT-PCR) PMID:17251353
- Tsc2: (TS27, northern) PMID:8777431; (TS28, northern) PMID:8777431; 1 more
- Tsc22d1: (TS26, RNA in situ); (TS28, RNA in situ); 1 more
- Tsg101: (TS28, RT-PCR)
- Tshz1: (TS26, RT-PCR) PMID:20843830
- Tshz2: (TS26, RT-PCR) PMID:20843830
- Tshz3: (TS21, RNA in situ); (TS20, RNA in situ) PMID:39420202; 3 more
- Tspan11: (TS28, knock-in reporter) PMID:24194600
- Tspan18: (TS28, knock-in reporter) PMID:24194600; (TS23, RNA in situ) PMID:19000842
- Tspan3: (TS28, northern) PMID:12051830
- Tspan32: (TS27, RT-PCR) PMID:10915772
- Tspan4: (TS23, RNA in situ) PMID:21267068
- Tspear: (TS28, RT-PCR) PMID:12466854
- Tspo: (TS28, RT-PCR) PMID:14630713; (TS28, RT-PCR) PMID:19729679
- Tspyl1 (testis-specific protein, Y-encoded-like 1): (TS28, northern) PMID:9730615
- Tspyl2: (TS19, immunohistochemistry) PMID:12619135; (TS22, immunohistochemistry) PMID:12619135; 1 more
- Tssc4: (TS27, RT-PCR) PMID:10915772
- Tssk5: (TS28, knock-in reporter) PMID:24194600
- Tst: (TS28, knock-in reporter) PMID:24194600; (TS22, RNA in situ) PMID:14681479
- Ttc28: (TS28, northern) PMID:23036704
- Ttc3: (TS28, RT-PCR) PMID:12466854; (TS28, RT-PCR) PMID:9603993; 3 more
- Ttc36: (TS25, RT-PCR) PMID:27826126; (TS27, western) PMID:27826126; 7 more
- Ttc8: (TS28, RT-PCR) PMID:25776555
- Ttc9: (TS26, western) PMID:22917536; (TS28, western) PMID:22917536
- Ttk: (TS23, RNA in situ) PMID:28705898
- Ttll12: (TS23, RNA in situ) PMID:21267068
- Ttll6: (TS28, knock-in reporter) PMID:24194600
- Ttpa: (TS28, RT-PCR) PMID:15939374; (TS28, RNase protection) PMID:10553000
- Ttr: (TS26, RNA in situ); (TS28, RNA in situ); 2 more
- Tuba1a: (TS28, RT-PCR) PMID:20466094; (TS28, RT-PCR) PMID:18603407; 4 more
- Tuba1b: (TS27, northern) PMID:3839797; (TS28, northern) PMID:3839797
- Tuba3a: (TS28, RT-PCR) PMID:34326397
- Tuba3b: (TS28, RT-PCR) PMID:34326397
- Tuba8: (TS28, RT-PCR) PMID:20466094
- Tubb2a: (TS27, northern) PMID:3839797; (TS28, northern) PMID:3839797; 1 more
- Tubb2b: (TS28, RT-PCR) PMID:26105993; (TS28, RT-PCR) PMID:20466094
- Tubb3: (TS28, RT-PCR) PMID:20466094
- Tubb4a (tubulin, beta 4A class IVA): (TS28, RT-PCR) PMID:18603407; (TS28, RT-PCR); 1 more
- Tubb5: (TS27, northern) PMID:3839797; (TS28, RT-PCR); 3 more
- Tubg1: (TS25, immunohistochemistry) PMID:38261656
- Tubg2: (TS25, immunohistochemistry) PMID:38261656
- Tubgcp3: (TS26, RT-PCR) PMID:16565260; (TS27, RT-PCR) PMID:16565260; 1 more
- Tug1: (TS28, northern) PMID:15797018
- Tulp3 (TUB like protein 3): (TS28, immunohistochemistry) PMID:41091799; (TS28, knock-in reporter) PMID:24194600
- Tusc2: (TS28, RT-PCR) PMID:18772348
- Twf1: (TS22, RNA in situ) PMID:14681479
- Twf2: (TS22, RNA in situ) PMID:14681479; (TS28, knock-in reporter) PMID:24194600
- Twist1: (TS28, RT-PCR) PMID:7547472
- Twsg1: (TS25, RNA in situ) PMID:12665593; (TS28, RT-PCR); 3 more
- Txlna: (TS28, knock-in reporter) PMID:24194600
- Txndc12: (TS22, RNA in situ) PMID:14681479
- Txndc15: (TS23, western) PMID:41518077
- Txndc5: (TS28, knock-in reporter) PMID:24194600
- Txnip: (TS22, RNA in situ) PMID:14681479; (TS28, knock-in reporter) PMID:24194600
- Txnrd1: (TS28, northern) PMID:15831471; (TS22, RNA in situ) PMID:14681479; 1 more
- Txnrd2: (TS28, RT-PCR) PMID:14614146; (TS22, RNA in situ) PMID:14681479
- Tyms (thymidylate synthase): (TS28, knock-in reporter) PMID:24194600; (TS22, RNA in situ) PMID:14681479
- Tyw1: (TS28, knock-in reporter) PMID:24194600
- U2af1: (TS28, RT-PCR) PMID:12466854
- Uaca: (TS28, northern) PMID:12761289
- Ubash3a: (TS22, RNA in situ) PMID:12466854; (TS28, RT-PCR) PMID:12466854; 1 more
- Ubb: (TS28, RT-PCR) PMID:15265030
- Ube2b: (TS28, knock-in reporter) PMID:24194600
- Ube2c: (TS28, knock-in reporter) PMID:24194600
- Ube2e1: (TS22, RNA in situ) PMID:22783725; (TS20, RNA in situ) PMID:22783725; 2 more
- Ube2e2: (TS28, knock-in reporter) PMID:24194600
- Ube2g1: (TS28, knock-in reporter) PMID:24194600
- Ube2g2: (TS22, RNA in situ) PMID:14681479; (TS28, RT-PCR) PMID:12466854
- Ube2h (ubiquitin-conjugating enzyme E2H): (TS28, RT-PCR)
- Ube2j1: (TS28, knock-in reporter) PMID:24194600
- Ube2k: (TS22, RNA in situ) PMID:14681479
- Ube2m: (TS28, knock-in reporter) PMID:24194600
- Ube2o: (TS28, knock-in reporter) PMID:24194600
- Ube2q1: (TS28, RT-PCR) PMID:23108111
- Ube3b: (TS22, RNA in situ) PMID:14681479
- Ube3c: (TS22, RNA in situ) PMID:14681479; (TS28, knock-in reporter) PMID:24194600
- Ube4b: (TS26, RNA in situ); (TS28, RNA in situ); 1 more
- Ubp1: (TS28, knock-in reporter) PMID:24194600
- Ubqln4 (ubiquilin 4): (TS28, northern) PMID:20940304; (TS28, northern) PMID:11162551; 1 more
- Ubr1: (TS28, northern) PMID:9653112
- Ubr2: (TS28, knock-in reporter) PMID:24194600
- Ubr4: (TS22, RNA in situ) PMID:14681479; (TS28, knock-in reporter) PMID:24194600
- Ubxn2a: (TS28, knock-in reporter) PMID:24194600
- Ubxn7: (TS28, knock-in reporter) PMID:24194600
- Ubxn8: (TS28, northern) PMID:9931425
- Uchl1: (TS22, RNA in situ) PMID:14681479; (TS28, RT-PCR); 1 more
- Uchl3: (TS28, northern) PMID:11829485; (TS28, northern) PMID:10713173
- Uchl4: (TS23, RNA in situ) PMID:21267068
- Uck1: (TS22, RNA in situ) PMID:14681479
- Uck2: (TS22, RNA in situ) PMID:14681479
- Ucp2: (TS28, northern) PMID:9666083; (TS26, northern) PMID:9559644
- Ufd1: (TS28, RT-PCR) PMID:14614146
- Ugdh: (TS22, RNA in situ) PMID:14681479
- Ugp2 (UDP-glucose pyrophosphorylase 2): (TS22, RNA in situ) PMID:14681479
- Ugt1a1: (TS22, RNA in situ) PMID:14681479
- Ugt1a10: (TS23, RNA in situ) PMID:21267068; (TS26, RNA in situ); 1 more
- Ugt1a2: (TS22, RNA in situ) PMID:14681479; (TS23, RNA in situ) PMID:21267068; 2 more
- Ugt1a6a: (TS22, RNA in situ) PMID:14681479
- Ugt1a6b (UDP glucuronosyltransferase 1 family, polypeptide A6B): (TS26, RNA in situ); (TS22, RNA in situ) PMID:14681479; 1 more
- Ugt1a7c: (TS22, RNA in situ) PMID:14681479
- Ugt2: (TS22, RNA in situ) PMID:14681479
- Ugt2b34: (TS26, RNA in situ); (TS28, RNA in situ); 1 more
- Ugt2b37: (TS28, RNA in situ); (TS23, RNA in situ)
- Uhmk1: (TS27, northern) PMID:7724523
- Uhrf1: (TS23, RNA in situ) PMID:28705898; (TS23, RNA in situ) PMID:21267068
- Umod: (TS25, immunohistochemistry) PMID:18600340; (TS25, RT-PCR) PMID:33737325; 10 more
- Umodl1: (TS28, RT-PCR) PMID:12466854
- Umps: (TS22, RNA in situ) PMID:14681479
- Unc119: (TS28, knock-in reporter) PMID:24194600
- Unc119b: (TS28, knock-in reporter) PMID:24194600
- Unc13b: (TS28, knock-in reporter) PMID:24194600
- Unc45a: (TS28, knock-in reporter) PMID:24194600
- Unc45b: (TS28, RT-PCR) PMID:12383505
- Unc5c: (TS23, RNA in situ) PMID:21267068
- Unc5cl: (TS23, RNA in situ); (TS21, RNA in situ)
- Uncx: (TS22, RT-PCR) PMID:22432025; (TS19, RT-PCR) PMID:22432025; 5 more
- Ung: (TS23, RNA in situ) PMID:28705898; (TS28, northern) PMID:10871356
- Upf2: (TS28, western) PMID:27149259
- Upk1b: (TS23, RNA in situ)
- Upk3a: (TS21, RNA in situ); (TS23, RNA in situ)
- Uqcr10: (TS22, RNA in situ) PMID:14681479
- Uqcr11 (ubiquinol-cytochrome c reductase, complex III subunit XI): (TS22, RNA in situ) PMID:14681479
- Uqcrb: (TS28, knock-in reporter) PMID:24194600
- Uqcrc1: (TS23, RNA in situ) PMID:21267068; (TS26, RNA in situ); 2 more
- Uqcrc2: (TS22, RNA in situ) PMID:14681479
- Uqcrh: (TS23, RNA in situ) PMID:21267068; (TS28, RNA in situ); 2 more
- Uqcrq: (TS22, RNA in situ) PMID:14681479; (TS28, RT-PCR) PMID:16901643
- Urb1: (TS28, RT-PCR) PMID:12466854; (TS22, RNA in situ) PMID:12466854
- Uri1: (TS28, northern) PMID:9878255; (TS23, immunohistochemistry) PMID:9878255
- Urod: (TS22, RNA in situ) PMID:14681479
- Usf3: (TS28, knock-in reporter) PMID:24194600
- Ush1c: (TS28, RT-PCR) PMID:15461667; (TS25, immunohistochemistry) PMID:15461667; 1 more
- Usp10: (TS28, RT-PCR)
- Usp12: (TS28, knock-in reporter) PMID:24194600
- Usp14: (TS28, knock-in reporter) PMID:24194600
- Usp16: (TS28, RT-PCR) PMID:12466854; (TS28, RT-PCR) PMID:35640597; 1 more
- Usp2: (TS28, western) PMID:14686789; (TS28, knock-in reporter) PMID:24194600; 1 more
- Usp22: (TS28, knock-in reporter) PMID:24194600; (TS28, RT-PCR) PMID:30718289; 1 more
- Usp25: (TS28, RT-PCR) PMID:12466854; (TS28, northern) PMID:10644437
- Usp3: (TS28, knock-in reporter) PMID:24194600
- Usp38 (ubiquitin specific peptidase 38): (TS28, knock-in reporter) PMID:24194600
- Usp39: (TS20, RNA in situ)
- Usp40: (TS28, RT-PCR) PMID:28148530
- Usp42: (TS28, northern) PMID:16904385
- Usp8: (TS28, northern) PMID:11500497; (TS28, western) PMID:11500497
- Usp9x: (TS28, RT-PCR) PMID:9384609
- Uspl1: (TS28, RT-PCR) PMID:20019802
- Utrn: (TS23, RNA in situ) PMID:8589441; (TS28, RT-PCR); 2 more
- Uts2: (TS28, knock-in reporter) PMID:24194600
- Uts2b: (TS28, knock-in reporter) PMID:24194600
- Uty: (TS19, RT-PCR) PMID:8944031; (TS28, RT-PCR) PMID:8944031; 1 more
- Vamp2: (TS22, RNA in situ) PMID:14681479
- Vamp7: (TS28, northern) PMID:10564831
- Vamp8: (TS28, knock-in reporter) PMID:24194600
- Vangl2: (TS21, RT-PCR) PMID:24852369; (TS21, immunohistochemistry) PMID:24852369; 2 more
- Vars1: (TS22, RNA in situ) PMID:14681479
- Vasp: (TS28, western) PMID:10069337
- Vav2: (TS28, northern) PMID:8710375; (TS28, RT-PCR)
- Vav3: (TS26, RNA in situ); (TS28, RNA in situ)
- Vax1: (TS28, knock-in reporter) PMID:24194600
- Vax2: (TS28, RT-PCR) PMID:15703187
- Vbp1 (von Hippel-Lindau binding protein 1): (TS28, northern) PMID:9931330; (TS23, RNA in situ) PMID:9931330
- Vcan: (TS23, RT-PCR) PMID:21584905; (TS25, RT-PCR) PMID:21584905; 9 more
- Vcl (vinculin): (TS28, RT-PCR); (TS28, western) PMID:12133899; 1 more
- Vcp: (TS28, RT-PCR) PMID:30476006; (TS28, western) PMID:30476006
- Vdac2: (TS22, RNA in situ) PMID:14681479
- Vdr: (TS22, RNA in situ) PMID:14681479; (TS25, RNA in situ); 2 more
- Vegfa: (TS28, RNA in situ); (TS28, western) PMID:41015105; 17 more
- Vegfb: (TS20, RNA in situ) PMID:10340753; (TS28, knock-in reporter) PMID:24194600; 2 more
- Vegfc (vascular endothelial growth factor C): (TS23, knock-in reporter) PMID:31808745; (TS28, northern) PMID:9012504
- Vegfd (vascular endothelial growth factor D): (TS25, RNA in situ) PMID:9622638; (TS28, RNA in situ) PMID:10208880
- Veph1: (TS28, RT-PCR) PMID:15388229
- Vezf1: (TS28, northern) PMID:9986727
- Vezt: (TS28, knock-in reporter) PMID:24194600
- Vgll3: (TS28, northern) PMID:19118645
- Vhl: (TS21, RNA in situ) PMID:8521303; (TS24, RNA in situ) PMID:8521303
- Vil1: (TS28, RNA in situ); (TS26, RNA in situ); 1 more
- Vill: (TS23, RNA in situ) PMID:21267068; (TS28, RNA in situ)
- Vim: (TS28, RNA in situ); (TS20, RT-PCR) PMID:19998061; 4 more
- Vip (vasoactive intestinal polypeptide): (TS23, RNA in situ)
- Vldlr: (TS28, RT-PCR) PMID:31202927; (TS28, northern) PMID:8013374; 3 more
- Vma21: (TS28, RT-PCR) PMID:37756622; (TS28, western) PMID:37756622
- Vma22: (TS28, northern) PMID:16378758
- Vmn2r-ps57: (TS28, RT-PCR) PMID:9344650
- Vmn2r-ps60: (TS28, RT-PCR) PMID:9344650
- Vmp1: (TS28, western) PMID:42284404
- Vnn1: (TS22, RNA in situ) PMID:14681479
- Vopp1: (TS28, knock-in reporter) PMID:24194600
- Vps13b: (TS28, RT-PCR) PMID:37573958
- Vps13c: (TS28, knock-in reporter) PMID:24194600
- Vps26c: (TS28, northern) PMID:9399594; (TS28, RT-PCR) PMID:12466854; 2 more
- Vps35: (TS28, RT-PCR) PMID:8678978
- Vps39: (TS28, knock-in reporter) PMID:24194600; (TS28, northern) PMID:20961651
- Vps4a: (TS28, knock-in reporter) PMID:24194600
- Vps52: (TS28, RT-PCR) PMID:15112104
- Vps9d1: (TS28, knock-in reporter) PMID:24194600
- Vrk1: (TS28, RT-PCR) PMID:12782311
- Vrk2: (TS28, RT-PCR) PMID:12417526; (TS28, RT-PCR) PMID:12782311
- Vrk3: (TS28, RT-PCR) PMID:12782311
- Vsig8: (TS28, knock-in reporter) PMID:24194600
- Vsir: (TS28, northern) PMID:21768399
- Vstm5 (V-set and transmembrane domain containing 5): (TS23, RNA in situ) PMID:28705898; (TS28, RT-PCR) PMID:27683913
- Vsx1: (TS28, northern) PMID:11731243
- Vtcn1: (TS28, RT-PCR) PMID:12920180
- Vti1a: (TS28, knock-in reporter) PMID:24194600
- Vtn (vitronectin): (TS22, immunohistochemistry) PMID:19760599
- Vwa2: (TS27, RT-PCR) PMID:14506275; (TS27, northern) PMID:14506275; 2 more
- Vwa8 (von Willebrand factor A domain containing 8): (TS28, RT-PCR) PMID:29660410
- Vwc2: (TS28, RT-PCR) PMID:17400546; (TS28, RT-PCR) PMID:19852960
- Vwc2l: (TS28, RT-PCR) PMID:19852960
- Vwf: (TS28, RT-PCR) PMID:16956626; (TS28, RNA in situ) PMID:16956626
- Wapl: (TS22, RNA in situ) PMID:14681479
- Wars1: (TS28, knock-in reporter) PMID:24194600; (TS22, RNA in situ) PMID:14681479
- Wars2: (TS28, knock-in reporter) PMID:24194600
- Wasf2: (TS28, RT-PCR) PMID:12856283
- Washc1: (TS28, western) PMID:23974797; (TS28, northern) PMID:11701968
- Wbp11 (WW domain binding protein 11): (TS20, immunohistochemistry) PMID:33276377
- Wbp1l: (TS28, knock-in reporter) PMID:24194600
- Wdpcp (WD repeat containing planar cell polarity effector): (TS28, RT-PCR) PMID:34225660; (TS28, RT-PCR) PMID:34518561
- Wdr1: (TS28, knock-in reporter) PMID:24194600
- Wdr11: (TS23, RNA in situ) PMID:21267068
- Wdr12 (WD repeat domain 12): (TS28, knock-in reporter) PMID:24194600; (TS28, RT-PCR) PMID:11827460
- Wdr19: (TS28, northern) PMID:12906858
- Wdr24: (TS28, knock-in reporter) PMID:24194600
- Wdr35: (TS21, immunohistochemistry) PMID:21473986
- Wdr36: (TS28, knock-in reporter) PMID:24194600; (TS23, RNA in situ) PMID:21267068
- Wdr4: (TS28, RT-PCR) PMID:12466854; (TS28, RT-PCR) PMID:10950928
- Wdr45: (TS28, western) PMID:34799629
- Wdr46 (WD repeat domain 46): (TS28, RT-PCR) PMID:15112104
- Wdr47: (TS26, western) PMID:32320668
- Wdr5: (TS28, northern) PMID:11551928
- Wdr59: (TS28, knock-in reporter) PMID:24194600
- Wfdc17 (WAP four-disulfide core domain 17): (TS28, RT-PCR) PMID:31202927
- Wfdc2: (TS23, RNA in situ); (TS28, RT-PCR) PMID:12909348; 1 more
- Wfikkn1 (WAP, FS, Ig, KU, and NTR-containing protein 1): (TS28, RT-PCR) PMID:31960486
- Wfikkn2: (TS28, RT-PCR) PMID:12595574
- Whamm: (TS28, knock-in reporter) PMID:24194600
- Wls: (TS22, RNA in situ) PMID:20549736; (TS22, immunohistochemistry) PMID:20549736; 2 more
- Wnk1: (TS28, RT-PCR) PMID:23451271; (TS26, RNA in situ); 5 more
- Wnk4: (TS26, RNA in situ); (TS28, RNA in situ) PMID:21733846; 1 more
- Wnt10a (WNT family member 10A): (TS23, northern) PMID:8875992; (TS28, northern) PMID:8875992
- Wnt10b: (TS28, northern) PMID:8875992
- Wnt11: (TS28, RT-PCR); (TS28, RT-PCR) PMID:23616926; 20 more
- Wnt2: (TS28, northern) PMID:17943183
- Wnt2b: (TS19, RT-PCR) PMID:11507767; (TS20, RNA in situ) PMID:11507767; 3 more
- Wnt3: (TS28, RT-PCR)
- Wnt3a: (TS24, RNA in situ) PMID:15226823
- Wnt4: (TS28, RT-PCR) PMID:21574244; (TS21, RNA in situ) PMID:9165114; 22 more
- Wnt5a: (TS21, RNA in situ) PMID:25412793; (TS19, RNA in situ) PMID:25412793; 4 more
- Wnt5b: (TS23, RNA in situ) PMID:21267068; (TS22, RNA in situ) PMID:14681479; 2 more
- Wnt6 (WNT family member 6): (TS23, RNA in situ) PMID:21267068; (TS22, RNA in situ) PMID:14681479
- Wnt7a: (TS22, RNA in situ) PMID:14681479; (TS22, RNA in situ) PMID:17953485; 2 more
- Wnt7b: (TS22, RNA in situ) PMID:17953485; (TS22, RNA in situ) PMID:14681479; 5 more
- Wnt8a: (TS22, RNA in situ) PMID:14681479; (TS23, RNA in situ) PMID:21267068; 2 more
- Wnt9b: (TS27, RNA in situ); (TS25, RT-PCR) PMID:33737325; 17 more
- Wrn: (TS28, northern) PMID:9789047
- Wsb2: (TS28, knock-in reporter) PMID:24194600
- Wscd1: (TS26, RNA in situ)
- Wt1 (WT1 transcription factor): (TS27, immunohistochemistry) PMID:19956686; (TS21, northern) PMID:1671709; 47 more
- Wtap: (TS28, RT-PCR) PMID:11001926; (TS25, immunohistochemistry) PMID:11001926
- Wtip: (TS22, RNA in situ) PMID:19785987; (TS22, immunohistochemistry) PMID:19785987; 1 more
- Wwox: (TS28, western) PMID:17360458
- Wwtr1: (TS28, western) PMID:17251353; (TS28, immunohistochemistry) PMID:17251353; 1 more
- Xbp1: (TS26, northern) PMID:7693055; (TS28, knock-in reporter) PMID:24194600
- Xdh: (TS28, RT-PCR) PMID:27914912
- Xiap: (TS28, RT-PCR)
- Xist (inactive X specific transcripts): (TS20, RNA in situ)
- Xk: (TS28, knock-in reporter) PMID:24194600
- Xlr5c (X-linked lymphocyte-regulated 5C): (TS28, RT-PCR) PMID:8828036
- Xpnpep3 (X-prolyl aminopeptidase 3, mitochondrial): (TS28, knock-in reporter) PMID:24194600
- Xpo1: (TS22, RNA in situ) PMID:14681479
- Xrcc1: (TS28, RT-PCR)
- Xrcc3: (TS28, knock-in reporter) PMID:24194600
- Yap1: (TS28, RT-PCR) PMID:24462371; (TS28, western) PMID:17251353; 1 more
- Yars1: (TS22, RNA in situ) PMID:14681479
- Yars2: (TS22, RNA in situ) PMID:14681479
- Ybey: (TS28, RT-PCR) PMID:12466854
- Ybx1: (TS21, RNA in situ) PMID:17082189; (TS28, western) PMID:16954378
- Yes1: (TS28, northern) PMID:8570184; (TS21, RT-PCR) PMID:23616926; 2 more
- Yju2 (YJU2 splicing factor): (TS28, knock-in reporter) PMID:24194600
- Ylpm1: (TS28, knock-in reporter) PMID:24194600
- Yod1: (TS28, knock-in reporter) PMID:24194600
- Ypel1: (TS28, knock-in reporter) PMID:24194600
- Ypel3: (TS28, knock-in reporter) PMID:24194600
- Ywhab: (TS20, RNA in situ); (TS28, western) PMID:29118970
- Ywhae: (TS28, northern) PMID:7750640; (TS28, western) PMID:29118970; 2 more
- Ywhag: (TS22, RNA in situ) PMID:14681479
- Ywhah: (TS28, RT-PCR); (TS22, RNA in situ) PMID:14681479
- Ywhaq: (TS20, RT-PCR) PMID:19998061; (TS28, RT-PCR); 5 more
- Ywhaz: (TS28, RT-PCR); (TS28, western) PMID:29118970
- Yy1: (TS24, RT-PCR) PMID:19638226; (TS28, RT-PCR) PMID:19638226
- Yy2: (TS28, western) PMID:27791185; (TS28, RT-PCR) PMID:19638226; 1 more
- Zbed4: (TS28, knock-in reporter) PMID:24194600; (TS28, northern) PMID:21850176
- Zbtb16: (TS22, RNA in situ) PMID:14681479; (TS26, RT-PCR) PMID:7892256; 2 more
- Zbtb20: (TS28, RT-PCR) PMID:38166470; (TS22, RNA in situ) PMID:14681479; 1 more
- Zbtb22: (TS28, RT-PCR) PMID:15112104
- Zbtb32: (TS28, knock-in reporter) PMID:24194600
- Zbtb35: (TS28, RT-PCR) PMID:12163020
- Zbtb4: (TS28, knock-in reporter) PMID:24194600
- Zbtb43: (TS28, knock-in reporter) PMID:24194600
- Zbtb5: (TS28, knock-in reporter) PMID:24194600
- Zbtb7a: (TS28, northern) PMID:9927193
- Zbtb7b: (TS23, RNA in situ) PMID:21267068
- Zc3h8 (zinc finger CCCH type containing 8): (TS28, northern) PMID:11318609
- Zcchc2 (zinc finger, CCHC domain containing 2): (TS23, RNA in situ) PMID:21267068
- Zdbf2: (TS28, RT-PCR) PMID:24589776; (TS27, RT-PCR) PMID:24589776
- Zdbf2linc: (TS24, RT-PCR) PMID:26025256
- Zdhhc1: (TS28, RT-PCR) PMID:15537664
- Zdhhc11: (TS28, knock-in reporter) PMID:24194600
- Zdhhc23: (TS28, knock-in reporter) PMID:24194600
- Zdhhc24: (TS28, knock-in reporter) PMID:24194600
- Zdhhc3: (TS28, knock-in reporter) PMID:24194600
- Zdhhc8: (TS28, RT-PCR) PMID:14614146
- Zeb1: (TS24, RT-PCR) PMID:27509493; (TS22, RT-PCR) PMID:27509493; 6 more
- Zeb2: (TS28, northern) PMID:16957952; (TS28, northern) PMID:15006694; 6 more
- Zfand5: (TS22, RNA in situ) PMID:14681479
- Zfhx2: (TS28, RT-PCR) PMID:23300874; (TS28, northern) PMID:16257534
- Zfhx3: (TS28, RT-PCR) PMID:23300874
- Zfhx4: (TS28, RT-PCR) PMID:10873665; (TS28, RT-PCR) PMID:23300874
- Zfp1: (TS28, northern) PMID:2574853
- Zfp101: (TS28, RT-PCR) PMID:15112104
- Zfp106: (TS28, RT-PCR) PMID:27418600; (TS28, western) PMID:9507006; 2 more
- Zfp11: (TS28, northern) PMID:2452975
- Zfp119a (zinc finger protein 119a): (TS28, knock-in reporter) PMID:24194600
- Zfp125: (TS27, northern) PMID:10196477; (TS28, northern) PMID:10196477
- Zfp13: (TS28, northern) PMID:2452975
- Zfp14: (TS28, knock-in reporter) PMID:24194600
- Zfp148: (TS28, RT-PCR) PMID:31455666
- Zfp157: (TS24, knock-in reporter) PMID:23315963
- Zfp185: (TS28, RT-PCR) PMID:8828036; (TS28, northern) PMID:8828036
- Zfp2: (TS28, northern) PMID:3409867
- Zfp207: (TS28, knock-in reporter) PMID:24194600
- Zfp219: (TS28, RT-PCR) PMID:20940257
- Zfp235: (TS28, knock-in reporter) PMID:24194600
- Zfp24: (TS28, northern) PMID:10542327
- Zfp26: (TS28, northern) PMID:3143103
- Zfp27: (TS28, northern) PMID:3143103
- Zfp275: (TS28, RT-PCR) PMID:8828036
- Zfp276: (TS28, northern) PMID:10936049; (TS28, RT-PCR) PMID:10936049
- Zfp281: (TS28, RT-PCR) PMID:31455666
- Zfp346 (zinc finger protein 346): (TS28, knock-in reporter) PMID:24194600
- Zfp354a: (TS28, RT-PCR)
- Zfp354c: (TS22, northern) PMID:10786630; (TS26, northern) PMID:10786630; 7 more
- Zfp36: (TS28, northern) PMID:1699942; (TS28, RT-PCR)
- Zfp367: (TS28, RT-PCR) PMID:15344908
- Zfp36l1: (TS28, RT-PCR)
- Zfp36l2: (TS28, northern) PMID:19633199
- Zfp395: (TS28, knock-in reporter) PMID:24194600
- Zfp40: (TS28, knock-in reporter) PMID:24194600
- Zfp414: (TS28, RT-PCR) PMID:15112104
- Zfp420: (TS28, knock-in reporter) PMID:24194600
- Zfp422: (TS23, northern) PMID:12952191; (TS27, northern) PMID:12952191; 3 more
- Zfp423: (TS28, RT-PCR) PMID:15048087; (TS22, RNA in situ) PMID:14681479; 1 more
- Zfp449 (zinc finger protein 449): (TS28, RT-PCR) PMID:25546433
- Zfp451: (TS23, RNA in situ) PMID:21267068
- Zfp462 (zinc finger protein 462): (TS23, RNA in situ) PMID:21267068; (TS28, RT-PCR) PMID:17353115
- Zfp469: (TS24, RT-PCR) PMID:29716997; (TS28, RT-PCR) PMID:29716997; 1 more
- Zfp503: (TS22, RNA in situ) PMID:14681479; (TS23, RNA in situ) PMID:25538248; 1 more
- Zfp51: (TS28, northern) PMID:10384051
- Zfp516: (TS23, RNA in situ) PMID:21267068; (TS22, RNA in situ) PMID:14681479
- Zfp52: (TS25, RT-PCR) PMID:16971476
- Zfp521: (TS28, northern) PMID:19095088
- Zfp536: (TS26, RNA in situ)
- Zfp54: (TS28, northern) PMID:10384051
- Zfp57: (TS24, RNA in situ) PMID:15226823
- Zfp580: (TS28, knock-in reporter) PMID:24194600
- Zfp599: (TS23, RNA in situ) PMID:21267068
- Zfp60: (TS28, knock-in reporter) PMID:24194600
- Zfp609: (TS28, knock-in reporter) PMID:24194600
- Zfp62 (zinc finger protein 62): (TS28, northern) PMID:8808410; (TS25, RT-PCR) PMID:16971476
- Zfp623 (zinc finger protein 623): (TS20, RNA in situ)
- Zfp64: (TS28, RT-PCR) PMID:18430783
- Zfp664 (zinc finger protein 664): (TS23, RNA in situ) PMID:21267068
- Zfp689: (TS28, knock-in reporter) PMID:24194600
- Zfp7: (TS28, RNA in situ); (TS23, RNA in situ) PMID:21267068; 1 more
- Zfp768: (TS28, western) PMID:40133474; (TS28, immunohistochemistry) PMID:40133474
- Zfp788: (TS22, RNA in situ) PMID:14681479
- Zfp81: (TS28, RT-PCR) PMID:15112104
- Zfp830: (TS28, knock-in reporter) PMID:24194600; (TS28, northern) PMID:15988037
- Zfp87: (TS28, RNA in situ); (TS26, RNA in situ)
- Zfp871: (TS28, knock-in reporter) PMID:24194600
- Zfp90: (TS28, northern) PMID:7576184; (TS28, RT-PCR) PMID:7576184
- Zfp930: (TS28, knock-in reporter) PMID:24194600
- Zfp932: (TS28, RT-PCR) PMID:21177534
- Zfp961: (TS28, knock-in reporter) PMID:24194600
- Zfpl1: (TS28, knock-in reporter) PMID:24194600
- Zfpm1: (TS28, northern) PMID:14614148
- Zfpm2: (TS23, RNA in situ) PMID:9927674; (TS28, RT-PCR) PMID:17445768
- Zfx: (TS28, northern) PMID:1691708
- Zfy1: (TS20, RT-PCR) PMID:1968414
- Zfy2: (TS20, RT-PCR) PMID:1968414
- Zfyve21: (TS28, knock-in reporter) PMID:24194600
- Zfyve9: (TS28, RT-PCR) PMID:25170969
- Zglp1 (zinc finger, GATA-like protein 1): (TS28, RT-PCR) PMID:21123517; (TS28, northern) PMID:21123517
- Zhx3 (zinc fingers and homeoboxes 3): (TS28, knock-in reporter) PMID:24194600; (TS23, RNA in situ) PMID:21267068; 1 more
- Zic2: (TS28, RT-PCR)
- Zic3: (TS28, RNase protection) PMID:8557628
- Zim1: (TS28, northern) PMID:10196374; (TS27, RT-PCR) PMID:10196374
- Zkscan1: (TS23, RNA in situ) PMID:21267068
- Zkscan17: (TS28, northern) PMID:15169884
- Zmiz2: (TS28, knock-in reporter) PMID:24194600
- Zmym2: (TS23, RNA in situ) PMID:32891193; (TS26, immunohistochemistry) PMID:32891193
- Zmym3: (TS28, RT-PCR) PMID:10662551; (TS28, northern) PMID:10662551
- Zng1: (TS21, immunohistochemistry) PMID:31862704; (TS27, immunohistochemistry) PMID:31862704; 1 more
- Znrd2: (TS24, northern) PMID:10512749
- Zpr1: (TS28, northern) PMID:8650580
- Zrsr2: (TS28, RT-PCR)
- Zscan10: (TS28, RNA in situ) PMID:25111779; (TS20, RNA in situ) PMID:25111779
- Zscan21: (TS28, northern) PMID:1284028; (TS28, knock-in reporter) PMID:24194600
- Zscan26: (TS23, RNA in situ) PMID:21267068
- Zscan5b: (TS28, RT-PCR) PMID:31155506
- Zswim5: (TS28, knock-in reporter) PMID:24194600
- Zwilch: (TS28, knock-in reporter) PMID:24194600
- Zzef1: (TS28, knock-in reporter) PMID:24194600

Identifier: EMAPA:17373
Parent terms: is a organ; part of urinary system
Child terms with annotated genes: metanephric mesenchyme (1186); primitive collecting duct (1344); renal pelvis (372); renal cortex (2616); nephrogenic interstitium (152); early nephron (1143); renal calyx (293); renal capsule (71); renal medulla (803); cap mesenchyme (1049); pretubular aggregate (84); renal vesicle (193); comma-shaped body (168); ureteric trunk (1131); nephrogenic zone (1502); s-shaped body (370); capillary loop renal corpuscle (172); renal tubule (779); developing vasculature of metanephros (23); collecting duct (1425); stage IV immature nephron (847); mature nephron (862); renal interstitium (1299); renal capillary (44); renal small blood vessel (97); metanephros epithelium (205); metanephros glomerular epithelium (2); nephron (1231); renal corpuscle (32); metanephros parietal epithelium (45); metanephros visceral epithelium (140); mesenchyme of metanephros (269); renal lymphatic (6)
